Organism: Homo sapiens
Source: DisGeNET, all sources
Class: Neoplastic Process

Score 0.3 or more (1):
- SMARCA4 (SWI/SNF related BAF chromatin remodeling complex subunit ATPase 4)

Score below 0.1, mostly text-mined (13):
YWHAE, JAZF1, SUZ12, BCOR, CCND1, CDKN2A, CTNNB1, MDM2, CD99, NCAM1, SMARCB1, NCOA2, NUTM2A

Disease: Endometrial stromal sarcoma, high grade
UMLS: C2239246
